# Mesenchymal stem cell, Undefined, Glioblastoma

Organism: Homo sapiens
Source: CellMarker 2.0
Tissue: Undefined
Condition: Glioblastoma

Marker genes (7):
- CD44 (CD44 molecule (IN blood group)): experiment (PMID 29590646)
- CD34 (CD34 molecule): experiment (PMID 29590646)
- ENG (endoglin): experiment (PMID 29590646)
- PECAM1 (platelet and endothelial cell adhesion molecule 1): reported as CD31; experiment (PMID 29590646)
- NT5E (5'-nucleotidase ecto): reported as CD73; experiment (PMID 29590646)
- THY1 (Thy-1 cell surface antigen): reported as CD90; experiment (PMID 29590646)
- CD14 (CD14 molecule): experiment (PMID 29590646)

Cell Ontology: CL:0000134
Papers: Human Glioblastoma-Derived Mesenchymal Stem Cell to Pericytes Transition and Angiogenic Capacity in Glioblastoma Microenvironment. Cellular physiology and biochemistry : international journal of experimental cellular physiology, biochemistry, and pharmacology 2018 (PMID 29590646)
